Gene set: Methylmalonic acidemia
Species: Homo sapiens
Database: Enrichr library DisGeNET
Set type: genes associated with a disease
Resource: https://www.disgenet.org

Genes (29):
- SEPTIN11
- SEPTIN2
- ABCD4 (ATP binding cassette subfamily D member 4)
- ACSF3 (acyl-CoA synthetase family member 3)
- ALDH6A1 (aldehyde dehydrogenase 6 family member A1)
- CAVIN1 (caveolae associated protein 1)
- CCN6 (cellular communication network factor 6)
- CD320 (CD320 molecule)
- CRABP2 (cellular retinoic acid binding protein 2)
- CYCS (cytochrome c, somatic)
- GPD2 (glycerol-3-phosphate dehydrogenase 2)
- HCFC1 (host cell factor C1)
- LMBRD1 (LMBR1 domain containing 1)
- MCEE (methylmalonyl-CoA epimerase)
- MMAA (metabolism of cobalamin associated A)
- MMAB (metabolism of cobalamin associated B)
- MMACHC (metabolism of cobalamin associated C)
- MMADHC (metabolism of cobalamin associated D)
- MMD (monocyte to macrophage differentiation associated)
- MMUT (methylmalonyl-CoA mutase)
- MTHFR (methylenetetrahydrofolate reductase)
- MTR (5-methyltetrahydrofolate-homocysteine methyltransferase)
- PIK3CA (phosphatidylinositol-4,5-bisphosphate 3-kinase catalytic subunit alpha)
- SOD2 (superoxide dismutase 2)
- SPR (sepiapterin reductase)
- SUCLA2 (succinate-CoA ligase ADP-forming subunit beta)
- SUCLG2 (succinate-CoA ligase GDP-forming subunit beta)
- TBX1 (T-box transcription factor 1)
- TSC2 (TSC complex subunit 2)
